Organism: Homo sapiens
Source: Rat Genome Database disease ontology annotations
Evidence codes: IAGP association of genotype and phenotype

Genes annotated directly (1):
- TUBB (tubulin beta class I): IAGP from ClinVar; IAGP from OMIM; IAGP from ClinVar PMID:25741868

Disease: congenital symmetric circumferential skin creases 1
A multiple benign circumferential skin creases on limbs characterized by folding of excess skin, which leads to ringed creases, primarily of the limbs, intellectual disability, cleft palate, and dysmorphic features that has material basis in heterozygous mutation in the TUBB gene on chromosome 6p21.33.
Identifier: DOID:0112242
Synonyms: CSCSC1; MULTIPLE BENIGN CIRCUMFERENTIAL SKIN CREASES ON LIMBS 1
Parent terms: is a autosomal dominant disease; is a multiple benign circumferential skin creases on limbs
